# PD148111

Organism: Homo sapiens
Source: Probes & Drugs

Targets (23):
- LMNA (lamin A/C): biochemical pActivity 5.4
- POLB (DNA polymerase beta): biochemical pActivity 4.65
- HKDC1 (hexokinase domain containing 1): biochemical pActivity 5.38
- ALDOA (aldolase, fructose-bisphosphate A): biochemical pActivity 4.8
- PHKA2 (phosphorylase kinase regulatory subunit alpha 2): biochemical pActivity 5.45
- MEN1 (menin 1): biochemical pActivity 4.6
- NPSR1 (neuropeptide S receptor 1): biochemical pActivity 5.0
- FBXO3 (F-box protein 3): biochemical pActivity 5.45
- L3MBTL1 (L3MBTL histone methyl-lysine binding protein 1): biochemical pActivity 4.95
- MCL1 (MCL1 apoptosis regulator, BCL2 family member): biochemical pActivity 5.87
- HTT (huntingtin): biochemical pActivity 5.45
- PTBP1 (polypyrimidine tract binding protein 1): biochemical pActivity 5.0
- KMT2A (lysine methyltransferase 2A): biochemical pActivity 4.6
- GAA (alpha glucosidase): biochemical pActivity 4.5
- ATM (ATM serine/threonine kinase): biochemical pActivity 5.45
- BLM (BLM RecQ like helicase): biochemical pActivity 5.0
- ALDH1A1 (aldehyde dehydrogenase 1 family member A1): biochemical pActivity 5.75
- IMPA1 (inositol monophosphatase 1): biochemical pActivity 4.55
- FFP: biochemical pActivity 5.7
- RORC (RAR related orphan receptor C): biochemical pActivity 5.2
- HPGD (15-hydroxyprostaglandin dehydrogenase): biochemical pActivity 5.85
- TGR: biochemical pActivity 6.55
- TP53 (tumor protein p53): biochemical pActivity 5.12
